glycogen storage disease VI
Mus musculus, Alliance of Genome Resources disease annotations

A glycogen storage disease characterized by enlargement of the liver, moderately low blood sugar, elevated levels of acetone and other ketone bodies in the blood and moderate growth retardation.

Identifier: DOID:2754
Synonyms: glycogenosis 6; Glycogenosis Type VI; glycogenosis VI; Glycogen storage disease 6; glycogen storage disease type VI; GSD6
Parent terms: is a autosomal recessive disease; is a glycogen storage disease; is a liver disease
Evidence codes: IEA electronic annotation; TAS traceable author statement

Associated genes (1):
- Pygl (liver glycogen phosphorylase): implicated, TAS (Pygl<tm1a(KOMP)Wtsi>) PMID:31701076 | implicated via orthology, IEA based on PYGL (Hsa), Pygl (Rno)
